Organism: Mus musculus (genes given as human orthologs)
Source: Harmonizome dataset MPO Gene-Phenotype Associations
Set type: phenotype
Association: gene-phenotype associations from phenotyping studies of knockout mice
Measurement: association by various assays depending on phenotype

Genes (1333):
CISD2, FKRP, CELSR1, XRCC6, IL6ST, IRS4, ADRB2, APC, DYM, CHD1, PLPPR4, EGLN1, NPPC, EBF2, COP1, COL4A5, NCOR1, HAX1, EWSR1, TIMP3, LAMA4, DNAJC3, XPNPEP1, SLC7A1, SLC12A7,
EDN2, L1CAM, TERC, ZFHX3, AQP11, MAFG, GLB1, CDK5RAP2, VEGFA, NLRC3, STK40, ITGB1, DACT3, ROCK2, HIP1, SLC26A3, THOC1, SMS, RELN, PLAGL2, LRIG1, PSEN1, CLSTN3, GNRH1, IKZF2,
FANCA, GPR22, CBL, CEP290, PRKAB1, EHD1, TSHR, CEBPA, TRPC3, LIF, GNG3, SPRED2, SYTL4, LRTOMT, ENG, FKBP8, CLPS, IGF1, NBEA, GRIN2D, PDE4D, ELK4, ACOX1, LIFR, ERCC6,
XPA, CAMK4, GRM1, ACSL3, PRKAR2B, THRA, STARD4, NCOA3, PNPLA8, IL1R1, NFKBIA, DSE, LDB3, APLNR, PGLYRP2, APBA2, RC3H1, DOCK7, WNT3, MYH11, ADA, RLN3, SOX3, PAPPA2, CSNK1D,
MYSM1, OTUD7B, CUL7, TMEFF2, NR2E1, FOXA1, CNGB1, GJB1, GUCY1B1, BMP5, MAN2B1, FOXN1, SHANK3, ADAM17, CACNA2D2, H19, GRID1, MIER1, NR1H4, VGF, IFRD1, SPRN, DDR2, CLK1, RAB6B,
FGF14, BARHL2, PDE6B, TUSC2, CYP27B1, GRM5, KALRN, PLEC, USP14, MCPH1, PPARGC1A, TMEM119, IGFALS, BTK, CTSD, ARPC2, AGTR1, RASGRF1, PITPNA, PREX2, FBLN1, FIG4, NPTN, APLN, PRKCH,
ADCYAP1R1, CNTNAP1, GLP1R, SLC37A4, PCSK1N, HTR2C, SIX1, SERINC1, SPTBN4, HP1BP3, CDKAL1, ACTG1, CHRM4, NRG2, GSTZ1, CC2D1A, FOXL2, TTC8, TLR2, LATS1, PNRC2, SLC10A2, KRT1, RECQL4, ZC3HC1,
TGFB2, IGF1R, HELT, SPINK1, ASXL2, INHBA, COL19A1, FGF10, ITPA, MRO, COL7A1, PARL, SLC39A14, KLF3, NPC2, SOCS3, JUND, NDUFS6, PTTG1, LUM, NFKB2, ZNF423, AAAS, IL2RA, TRPV2,
MMP7, COL4A3, WFS1, PA2G4, HADH, HTR6, KRT16, FBXO11, BAX, CTTN, PKP3, ITGB1BP1, CNR1, IL4R, ASL, USP24, CIDEB, IBSP, MACROD2, HPRT1, AKAP9, COL6A3, OTC, CADPS2, SCNN1G,
SOX8, COMP, FHL1, INSIG1, LIN28A, NOS3, TRAF2, ID2, ALOXE3, GRIA2, FSHR, DLG4, GNA11, NOD2, SRC, GSX1, STAR, HSPG2, CDK4, STX11, FLNB, SIRT1, CCR10, PAX5, ABCB11,
SLC2A2, RPS6KA3, CDX2, CYBB, AQP5, NFIL3, EIF3M, CDK2, MTMR2, CBX5, BSX, TCF4, RBL1, DKK2, SYT2, KDM4D, RLN1, HIPK2, SLX4, DAAM2, EIF6, HS6ST1, SLITRK6, ZFAND5, ADAMTS1,
ACHE, CSGALNACT1, RPS6KB1, HMOX1, CAPN7, BRAF, ENPP1, MBD5, HEXA, PREX1, PATZ1, PAX7, ADAM22, PTF1A, XIRP1, WDR37, BCAT2, NAGLU, IGHMBP2, CTSK, GGA3, GPX1, MATN3, LGI4, GRB14,
LIG1, FOXP2, PLVAP, CFL2, RIGI, SFTPD, ABCA2, FOXJ1, GIT1, NAGS, PRLR, NBN, UBE3B, SLC40A1, FOXB1, DNAJC19, NPY2R, GTF2IRD1, PLA2G4A, F3, ATG7, DNAJC6, AFG3L2, SLC27A5, AKT1,
HOXD13, THBS4, ATXN1L, DRD2, XIRP2, KMT5B, CKS1B, CACNA1D, PARP1, PRX, BTRC, NEUROD2, KCNMA1, KCNJ12, COL5A3, SHH, SPRY4, AIRN, KAT6A, E2F3, SHANK2, MAPT, CHRNE, WWOX, CGA,
GPD2, TCF7L2, SLC6A2, NHERF4, FGFR3, CLCN3, IL2RB, PSAP, ATR, CLCN7, POU2AF1, VDR, PRDX3, SLC27A4, TRAF3, LMO7, TRIB1, UBR1, HERC3, ARL6IP5, RETREG3, FBXW8, SMARCAL1, PPP3CA, EGR2,
CYP20A1, GARS1, RAD18, PRF1, KIF26A, TIMP1, CYCS, STK36, PTHLH, DSG4, FAH, HTT, UCHL1, MDM2, NME1, ADH7, AGRP, CELF1, CIT, CLDN1, RPL24, CNP, RB1, BBS4, CASQ1,
MMP14, CCKBR, UNC5C, SMPD1, RPL27A, SLC30A5, TRPV5, MSI2, MKKS, WASF1, CERS1, SAMD4A, KRT8, ACAP3, ATP1A3, SIRPA, GRIN3B, MTM1, SCYL1, PFDN1, ATP2A2, NLRP3, LTBP1, FTO, DAB1,
TARBP2, PPARGC1B, VPS54, TG, KCNQ1, DLL1, IMMP2L, NEUROD4, TH, BUB1B, RYK, DHCR24, RUNX1T1, MPV17, G0S2, LMNB1, VLDLR, UGT8, ACOT13, MAPKAPK2, AHR, SPR, GJA1, STAT5B, COL1A1,
DCR, SBNO2, LIG4, GAMT, NLRX1, HYDIN, ERCC1, GOLM1, XDH, GRIA4, HCN4, ASPA, APOBEC2, STX1A, BTD, ADRA2B, AHI1, PDLIM7, GAN, AIRE, NQO1, AR, ABCA1, ESAM, CSRP3,
CREBBP, UTF1, ADK, TENM4, MCOLN1, FUOM, MECP2, WHRN, SIRT6, SERPINE1, PDE10A, GNAZ, SELE, ADIPOQ, RSPH1, SLC20A2, WNT2, DGAT1, PTGS2, DERL2, HIF1AN, BHLHA15, HMGB1, TNFSF11, PUM1,
LAMA2, HCN2, HK2, NOS1, CBS, HOXC13, GIMAP1-GIMAP5, PRKDC, ZDHHC13, CPT1C, NFIX, HMGA2, TP53, SHARPIN, BMP4, PER2, OSTM1, PKNOX1, PEA15, SEMA3A, GHRHR, GBA1, TNIK, POLG, PTPRS,
ATF5, INPP5D, CD200, SLC18A2, NRG1, KCNJ11, ANO1, CST6, NCOR2, GATM, MPZL3, PLIN2, PROKR2, AHCYL1, HAP1, MMUT, STRBP, CRBN, PFN1, CTSF, MIGA2, ME1, APOE, PRMT3, PEG3,
PMCH, PINK1, GBP3, ESYT3, FLT3, KCNA3, ESR1, SIK3, ANP32B, ANXA2, SMOC1, RGS4, RRM2B, PICALM, PRKRA, ATN1, HR, HTR3A, MARK3, NSDHL, ARAF, TPH2, TNKS2, BAMBI, SOCS6,
GRIK1, AEBP1, ARID5B, CAPN3, RHBDF1, NFE2L2, GAP43, NEUROG3, NPAS3, ITGA11, OVOL1, TGFBI, CPAP, IL15, NEU1, MTRR, SLC5A2, RAD50, NCOA2, CLDN7, CERK, PCNA, ACTB, FKBP4, SLC12A2,
CNTN1, LTBP3, NRXN2, ID4, SKIL, RNF213, TRAF4, ELOVL4, SLC29A1, PPP1R13L, ERCC2, RHOBTB3, SLC6A1, NODAL, FZD9, MARK2, PLCB1, CDKN2C, EYA3, PHOSPHO1, PLAU, HDAC2, B3GALT2, BSG, CCNB2,
HMX1, HMGA1, RASSF2, RUNX2, SMARCAD1, AGR2, RAG2, ALPL, BHMT, MYH4, P2RX7, SYTL1, GABBR1, GNE, POU4F3, PTPN1, PPP1R3B, KIF14, SERP1, DSC1, IRS1, CDKN1C, SFTPC, ZMPSTE24, MCHR1,
GRIA3, MYO5A, G6PC3, REN, PPP5C, SNRPN, COL1A2, EVX2, SLC26A5, CENPB, BCS1L, NRCAM, SACK1G, ZFP36, ANXA1, LHX8, LHCGR, SKP2, POPDC2, RELB, MASP1, IL10, HTRA2, GHSR, PTPN11,
MFSD2A, INHA, ARID4A, LRIG2, SLC6A5, ERCC4, HELLS, SFRP2, SOS1, LAMP2, RUNX1, BNIP3L, RC3H2, EPCAM, NCAM1, KAT2A, TNS3, NAV2, FEZ1, NPR2, SLC6A6, SIRT7, OXR1, CDO1, ASXL1,
SLC6A9, FAM20C, SLC25A21, CLIP2, ATRX, NEURL2, DMD, SYNE1, EPG5, DGAT2, SLC4A10, TYRP1, HNRNPD, SNX5, IL1RN, TUT4, CHD7, DBI, ARHGAP1, SLC7A10, GPER1, CAV1, KL, KCNJ10, ETS1,
PHOX2A, COL10A1, ANK2, ANKRD11, SH3PXD2B, MIR205, GNAI2, UCP1, CHN1, GPR132, ACP2, SPPL3, PARVB, SLC7A7, BACE1, EPS8L1, NXN, SEPTIN8, GNAO1, SGMS1, HRH1, PCDH18, EIF4EBP1, ACACB, KAT6B,
MIR140, LRP6, LTB, SLC30A7, BRCA2, RHCG, PTPRD, FOXP3, EDA, GCK, PKD1, LTN1, COX6A1, DBN1, COL12A1, ADGRF5, DDX52, ARRDC3, ATXN2, ERBB3, CNOT3, COQ9, MEG3, FANCD2, ESRRA,
JUN, GALC, HTR2B, ADCY3, PTP4A2, BRPF1, CD151, KLF7, EBP, GATA2, TAX1BP1, MYOZ1, TSN, EREG, ACSL4, TRIB2, TBC1D1, RIPK1, SLC17A7, SP6, SFRP1, SLC6A3, COPS5, VIPR2, RPL29,
KCNK5, NR3C2, SGPL1, FZD4, ZBTB20, KMT2E, HMX3, KLB, DIO2, ATM, TMEM68, CHRM2, GIGYF2, SLC25A12, PURA, INPP4A, DAGLA, SLC9A1, DEGS1, OTP, E2F1, ELF3, ARCN1, TWIST2, GRIK2,
DOK1, GPR50, PIN1, NEGR1, BCR, RNF8, CUL9, PDX1, SOD2, SCN2A, TRAT1, BSCL2, ASNS, DPP4, KISS1R, ANGPTL2, GPSM1, DNM3OS, TPST1, CTSV, PEX5, PDSS2, MIR96, CLEC16A, RORC,
BMP2, SLC14A2, KCNA2, MAGOH, SNX27, NDFIP1, NGF, GDF15, UBR3, MYO7A, USH1C, PCSK1, RMI1, H6PD, CERS3, RUNX3, OTX1, SP4, SOCS1, OPA3, RCAN1, MAP1B, TNFRSF11A, SRSF4, ITPRID2,
NOTCH3, PANK2, AP1G1, PTRH2, PTPN6, MSTN, HINT1, IGFBP4, TNIP1, NTS, VTI1B, HDAC4, CLCN1, NOX3, MTERF2, CNIH1, HSF1, TIPE2, FGF23, TPMT, PDPK1, EPC1, KRT10, RYR1, EIF4H,
OCA2, AHNAK, TTN, VIPR1, NPY, ANKH, GIPC1, PAPPA, SCN1A, LARGE1, SETD5, FFAR3, ATXN7, SLC19A3, ADH1C, MAPK8, CADM1, CCR2, EEF1A2, PRKN, NMUR2, LMF1, DUSP6, NRAS, CHTF18,
SLC17A5, ABL2, C3, RGS10, TP53BP1, RASD2, ACTN4, SLC12A6, TGM1, GPAM, CHRNA3, LIN7C, RAB8A, KRT6B, PHEX, BMAL1, FFAR2, UBE3A, KISS1, MAGEL2, SOCS7, IRS2, ARPC3, GFI1, LRP5,
MED30, TTLL1, GNB5, TRAFD1, PGLYRP1, BARX2, TNNT3, CCND1, GAD2, B4GALT1, TNF, CHD2, GGA1, POSTN, MTOR, GAL, NTRK2, CDKN1A, ARSB, PI4K2A, DNAJA1, TGFB1, DBNL, LOC102724788, IDS,
CLIC4, ZIC5, RANBP1, NEDD4, MYL11, PIK3CG, PPP3CB, BGN, PPARG, SCN4A, EDARADD, FADS2, ATP7A, PRKACA, LEPR, AKAP6, APP, NPY6RP, RGS5, CCDC88A, PTP4A3, LAMA3, ARIH2, PDYN, KCNQ1OT1,
SLC24A4, ZFX, JAK1, PARK7, ABCC10, CACNB4, MYH1, RET, ATP2B2, TBXT, PIP4K2B, NR5A1, KIT, ATP5F1A, PLG, SLIT3, SLITRK1, AQP2, NR1D1, LPIN1, PEX1, ITSN1, MTHFR, PRCP, SH2B1,
NSUN2, SELP, MARCHF9, MT-CO1, SCNN1B, PLP1, ST14, CLTRN, CDK6, PPIB, RAB27A, ACE, LHX3, CFTR, MC4R, STARD13, INS, DLG2, IL6, POLR2A, PRKCD, GLRA1, BDNF, ASPM, PEDS1,
VCP, PLA2G1B, GPR85, HAMP, CSF1R, CACNG2, SLC6A19, TP73, RCAN2, AKT2, COL4A4, KY, ALDH5A1, STRA6, INSR, CMKLR2, UBE2A, EIF2AK3, LRRC7, GABBR2, RAI1, NIPBL, GLG1, GRB10, SLC13A1,
MGP, CUL4B, PIK3C2A, HSD17B4, ZDHHC17, SLC5A1, WWTR1, PGLYRP4, CASR, BRCA1, BMP7, SLC25A4, INPPL1, RERE, PEX13, INVS, CLCF1, CTNNA2, EZR, PHF2, FGFR4, TTC7A, DNASE1L2, PRDM4, TRAF6,
PEX11B, RAMP3, PRKG2, LGMN, PTGES3, COL5A2, SPRED1, PTPN14, FOS, AGER, SIAH1, PITX3, MYO6, STUB1, ATXN1, APRT, CD74, SIDT2, BMP6, LIPI, RND3, SLC4A4, BAZ1B, SAFB, EDNRB,
CCL13, GABRA1, CBY1, POR, ATE1, GDF5, MEST, SLC2A8, ING1, MEFV, CXCL14, TCIRG1, NTF3, RGN, DRD1, TSLP, MAP2K2, MECOM, NR2C2, TTLL4, SSTR5, IL22, PPP1R13B, ETV5, NKX2-3,
EGR1, CBX6, DYRK1A, ABCC9, UMOD, ADD1, AIFM1, NEB, FCGR2B, IGF2BP1, TERT, SERTAD2, GDF6, HNF1A, SNAP25, RAF1, TRAM2, ZIC4, SLC3A1, SELENOP, ERVFRD-1, PEX7, ADCYAP1, CTSC, RPL38,
IL2, SLC34A1, MAD2L2, BCL2, LAMB2, ANK1, SCGB1A1, LSAMP, PER1, SLC4A1, GHRH, ATF2, GFRA2, EYA4, MTF2, NPY4R, MYC, DNAJC5, KHDRBS1, ATP8A2, HRC, NDUFS4, SLC30A4, BCKDK, LGI1,
SYPL2, TKT, AP3S2, UCHL3, MAP2, PREP, FUS, ORAI1, ZIC1, IKBKE, SLC6A8, ZNF148, SURF1, FIGN, DUOX2, SMAD7, KITLG, ANKS1B, UNC79, CRH, GHR, RYR2, SERPINI2, CACNA1A, GFAP,
ACTA1, DSG3, GPI, SPG7, CHST14, SLC19A1, IKBKG, SH3GL2, RARG, MAPKBP1, SHOX2, SGCG, C1GALT1, BASP1, FGFR2, GRIN1, NPR3, TPO, ATP7B, PGLYRP3, ZCCHC14, HEXB, SLC11A2, PHYH, BCL6,
GNAS, PLA2G6, AQP1, KCNJ6, THRB, NPC1, CD36, DST, SLC13A5, KMT2A, USP1, ADH5, CRKL, DMBX1, SLC14A1, LASP1, APLP1, RGS7, AFM, CHRM3, TUBA1A, PCMT1, SLC12A1, SLC38A10, MUSK,
LIPE, DUSP1, ATP6V0A4, RARB, TPP2, TLR4, SULF2, PIK3CA, KEAP1, SCN8A, GNPAT, MIB2, LIPA, ELMOD1, LMNA, FGF8, HOXA9, BAG3, PRSS8, ATF4, KCNJ16, AKR1B1, HAGLR, TET2, MAML1,
PPP1R9B, IGF2, ENTPD5, AVPR2, CYLD, CUX1, CSF1, RBM4, DLK1, DEDD, REV1, SLC35C1, NRN1, STAT3, TFR2, AGT, ABCC4, ABL1, SLC2A9, HADHB, TWSG1, SMC3, EGFR, NACA, COL2A1,
MCU, PIKFYVE, CAVIN3, LGR4, RAPGEF3, GNPTAB, BHLHE22, E2F4

Gene set: decreased body weight
Link: http://www.informatics.jax.org/searches/Phat.cgi?id=MP:0001262
